Organism: Dictyostelium discoideum
Source: Gene Ontology annotations
Aspect: molecular function
Evidence codes: IEA electronic annotation

Genes annotated directly (1):
- DDB_G0274257 (hypothetical protein): enables, IEA

GO term: bis(5'-adenosyl)-triphosphatase activity
Catalysis of the reaction: P(1),P(3)-bis(5'-adenosyl) triphosphate + H2O = ADP + AMP + 2 H+.
Identifier: GO:0047710
Parent terms: is a pyrophosphatase activity
